# decreased prospore membrane formation

Organism: Schizosaccharomyces pombe
Source: PomBase single-locus phenotype annotations

A cellular process phenotype in which prospore membrane formation is decreased.

Genes whose perturbation gives this phenotype (3):
- bqt1 (bouquet formation protein Bqt1): bqt1delta (deletion, microscopy) PMID:27889481
- sec8 (exocyst complex subunit Exo4): sec8-1 (partial_amino_acid_deletion, Not assayed or wild type, microscopy) PMID:27630265
- pik1 (1-phosphatidylinositol 4-kinase Pik1): pik1-delta117-198 (partial_amino_acid_deletion, Not assayed or wild type, microscopy) PMID:20123972

Identifier: FYPO:0005736
Synonyms: decreased ascospore-type prospore membrane assembly; decreased forespore membrane formation; reduced prospore membrane formation
Parent terms: is a abnormal prospore membrane formation
